Gene list: Caudal Vertebral Fusion MP:0004619
Species: Mus musculus
Database: Enrichr library MGI Mammalian Phenotype Level 4 2024
Set type: genes associated with a phenotype
Resource: http://www.informatics.jax.org/

Genes (14):
Axin1, Cpap, Dmrt2, Fgf3, Fgf9, Fgfr2, Lrp6, Mecom, Npr3, Nrarp, Pole4, Ror2, Rpl24, Rpl38
